Organism: Homo sapiens
Source: Orphanet rare diseases and associated genes

Associated genes (1):
- EP300 (EP300 lysine acetyltransferase): disease-causing germline mutation(s) (loss of function), PMID:20301699

Disease: Rubinstein-Taybi syndrome due to EP300 haploinsufficiency
Identifier: ORPHA:353284
Parent terms: is a Rubinstein-Taybi syndrome
